ZNF302 (zinc finger protein 302)
Homo sapiens, ChEA3 tissue library, muscle

Content: genes co-expressed with the factor in samples of this tissue

Co-expressed genes (300):
ZPR1, NDUFV3, FGF23, SOX10, EEF1A1P11, CTB-63M22.1, NPM1P40, RPL3P4, NACA3P, LSM5, RPL6P27, CTD-2287O16.1, RPS23, FAM133DP, RPL34, RPL18AP16, CTC-209L16.1, RPL18AP3, RPL3P7, RP11-692N5.2, RP11-471B18.1, PSMC1P5, RP11-34P1.2, RP11-267J23.1, RP11-1035H13.3,
RPL21P10, RPL23AP38, RPLP1, RPL21P131, RP1-40G4P.1, RPL12P15, RP11-112J1.1, RPS13, RP11-389O22.4, NDUFC2-KCTD14, RP11-613M5.2, RPS3AP47, RP11-244J10.1, RP11-452N17.1, RPL34P27, CTB-1048E9.7, RP11-10G12.1, RP11-289K10.1, RPL26P19, RPS18P12, RP11-247I13.3, AC093142.2, CTD-3236F5.1, RP11-30K9.1, AC092155.1,
RP1-102E24.1, RP11-458F8.3, LRRC69, FTLP2, TECRP1, MRPS36P1, AC006386.1, AC012005.1, RPL36AP40, RP11-169K16.8, RP3-406A7.3, RPL3P1, RPS27P23, RP4-612B18.1, RP11-346C16.4, RP11-203F10.6, AK6, HSPE1P3, RPL21P4, AC006445.7, RP11-25I15.1, SNRPFP1, CRIPT, RPLP1P11, RPS18P6,
RP11-151F5.2, RPL3P8, RP11-466F5.9, RPL34P31, RP11-77G22.2, RP11-133K1.1, RPL21P18, RPL34P34, RPL34P18, RP11-570G20.1, RP11-9D8.1, RPS4XP22, AC005480.1, RPL5P8, RP11-555K12.1, RPS14, AC016739.2, RP11-572P18.1, RPL3P3, RPL35AP33, FTLP3, RPL31P11, RP11-466F5.3, RP11-624L12.1, RP4-612B15.2,
RPL7P16, RP11-314A20.1, RPS12P26, RP11-214O14.1, RP11-546B8.5, RPL21P126, RPL12P12, AC002075.4, FRG1BP, RP11-383G10.3, RP11-302I18.1, RP11-134E15.2, RP11-118F2.2, RBIS, RP11-134K1.2, RP11-216N21.2, AC004453.8, RP11-120J4.1, RPL12P17, RPL7P24, CTD-3035D6.1, RP13-235E23.1, RP11-330L19.2, NEUROD2, LSM3,
RP1-181J22.1, RPL35P9, RPS3AP49, RPS19P3, ZBTB8OSP2, RP3-476K8.4, AC090602.2, RP11-416H1.1, AC111155.1, RPL21P111, RP1-228H13.1, AC009414.1, RP1-249H1.3, RP11-83M16.3, MMP9, RPL15P2, RPL12P1, RP11-235D19.2, RPL19P21, RP3-423B22.5, CTB-88F18.3, RPL31P49, RP11-496H15.2, CTD-2061E19.1, RP11-353H3.1,
RP11-296O14.1, RPL21P7, DNAJC19P9, CTC-232P5.4, RP11-112N23.1, AC017080.1, NACA2, TRAPPC2B, RP1-182O16.1, RP11-20O24.1, RPL26P37, RPL31P3, RPS3AP25, RPS18P13, RPL21P33, RPS12P23, RPS3P6, AC092798.2, MRPS18C, RP11-405L18.4, RP11-175B9.3, AC104843.3, DCLK3, RPS19, MRPL21,
RPL17P2, RPL21P11, COMMD6, RP11-336N8.3, AC025750.5, RP11-445N18.3, COX6B1P4, RP11-57C19.2, RPL31P7, RP11-302B13.1, RPS15AP11, RP11-94D20.1, RP11-234A1.1, RPL21P119, RPL15P20, ZCRB1, RP11-16F15.2, RPL7P12, RP11-7F17.1, RPL21P44, RP11-85G20.2, AC017079.4, AC096649.1, RPL34P6, AC009474.2,
RP11-305M3.2, RPL34P1, RPL15P3, RP3-393E18.1, AC016712.2, SC22CB-1E7.1, ENY2, RP11-220D10.1, CTD-3193K9.1, RPLP1P6, RWDD1, RP11-587D21.1, AC008753.3, RP11-159H3.1, RPL12P10, RP11-454H13.1, RPS3AP5, RP11-157G21.2, RP11-586D5.3, RP11-560I19.2, RPL35P4, AC020983.5, RP11-106M7.4, RPL32P26, HIKESHI,
RP11-400K9.1, CTD-2014B16.2, AC093698.1, RPL7P61, AP000797.1, RPL17P51, RPS27AP3, THUMPD2, EEF1A1P41, RPL37P6, SEM1, CWC25, TIMM9, RP11-543P15.1, LSM8, RP11-48B14.1, AC008065.1, RPS12, RP11-347C18.1, RPL7P51, RP11-570P14.1, RPL7P58, AC005262.4, RP11-941H19.1, RPL21P104,
CCDC174, PTS, GTF2H5, RPL9P2, KCNJ3, RPL23AP57, RPAIN, METTL5, RPL21P17, MRPL57, RP11-665C16.9, RPL17P22, SLIRP, RP11-796G6.1, RP11-179H18.5, RPL21P122, SS18L2, CIRSR, RP11-139K1.2, RP11-613F7.1, ZNG1B, RP1-292B18.1, RPL21P120, RPS15AP24, RPL21P2,
RP1-140J1.4, AP000281.1, RP11-864N7.2, RP11-569A2.2, RP11-451M19.2, DNAJC25-GNG10, RP11-365F18.1, ANAPC10, RPL18AP15, RPL30P4, RPS4XP11, RP11-26H16.1, RP11-407P2.1, RPL15P1, NDUFB6, AC144530.1, RP11-466H18.1, RPL32P33, AC073264.10, RP11-114H7.1, RP11-399N22.3, RP11-318K12.3, AC025750.7, AC010677.5, RP11-360D2.2
